Organism: Mus musculus
Source: miEAA, miRTarBase mature

microRNAs (6):
- mmu-miR-324-3p
- mmu-miR-329-3p
- mmu-miR-362-3p
- mmu-miR-5129-5p
- mmu-miR-541-5p
- mmu-miR-669n

microRNA set: Faf2
